Organism: Xenopus tropicalis
Source: Alliance of Genome Resources disease annotations
Evidence codes: IEA electronic annotation

Associated genes (4):
- auh (AU RNA binding protein/enoyl-CoA hydratase): implicated via orthology, IEA based on AUH (Hsa)
- clcn5 (chloride channel, voltage-sensitive 5): implicated via orthology, IEA based on Clcn5 (Rno)
- cldn16 (claudin 16): implicated via orthology, IEA based on CLDN16 (Hsa)
- slc22a6 (solute carrier family 22 (organic anion transporter), member 6): implicated via orthology, IEA based on SLC22A12 (Hsa)

Further genes annotated to more specific terms (80):
atp6v0a1, atp6v0a2, atp6v0a4, atp6v1b1, atp6v1b2, avpr2, bcs1l, bsnd, ca2, camkmt, clcn3, clcn4, clcnka, cldn19, cnnm2, ctns, ctsb, cul3, cyp11b1, egf, ehhadh, fam20c, fgf2, fgf23, fgf23.2,
fxyd2, gatm, hecw1, hnf4a, hnf4b, hnrnph1, itch, kcnj1, lrp2, ndufaf6, nedd4, nedd4l, nherf1, nherf2, nherf4, nr3c2, nsmce3, ocrl, pdzk1, phex, rhcg, rragd, scnn1a, scnn1b, scnn1g,
slc12a1, slc12a3, slc16a12, slc1a1, slc34a3, slc36a1, slc3a1, slc4a1, slc4a10, slc4a11, slc4a2, slc4a3, slc4a4, slc4a5, slc4a7, slc4a8, slc4a9, slc5a2, slc6a19, slc7a9, smurf2, stk39, tcirg1, whamm, wnk1,
wnk2, wnk3, wnk4, wwp1, wwp2

Disease: renal tubular transport disease
Genetic defects in the selective or non-selective transport functions of the KIDNEY TUBULES.
Identifier: DOID:447
Synonyms: inborn renal tubular transport disorder; Kidney Tubular Transport, Inborn Error; Kidney Tubular Transport, Inborn Errors; Renal Tubular Transport Errors; renal tubular transport, inborn error; renal tubular transport, inborn errors
Parent terms: is a kidney disease; is a inherited metabolic disorder
Child terms with annotated genes: Gitelman syndrome (4); Liddle syndrome (10); Dent disease (4); renal hypomagnesemia 5 with ocular involvement (1); renal hypomagnesemia 4 (1); renal hypomagnesemia 6 (1); renal hypomagnesemia 2 (1); renal hypomagnesemia 7, with or without dilated cardiomyopathy (1); hypophosphatemic nephrolithiasis/osteoporosis 2 (4); Donnai-Barrow syndrome (1); X-linked nephrolithiasis type I (1); nephrogenic syndrome of inappropriate antidiuresis (1); iminoglycinuria (1); oculocerebrorenal syndrome (2); Fanconi syndrome (8); renal tubular acidosis (20); Bartter disease (5); pseudohypoaldosteronism (10); Renal Aminoacidurias (6); Familial Hypophosphatemia (7); renal glycosuria (3)
